GO term: endocytic vesicle
Species: Nakaseomyces glabratus CBS 138
Database: Gene Ontology annotations
Description: A membrane-bounded intracellular vesicle formed by invagination of the plasma membrane around an extracellular substance. Endocytic vesicles fuse with early endosomes to deliver the cargo for further sorting.
Identifier: GO:0030139
Synonyms: endocytotic transport vesicle; endocytotic vesicle
Parent terms: is a cytoplasmic vesicle
Aspect: cellular component
Evidence codes: IEA electronic annotation

Genes annotated directly (3):
- CAGL0F06545g: located in, IEA
- CAGL0I06358g: located in, IEA
- CRN1 (coronin): located in, IEA
